Organism: Mus musculus
Source: miEAA, NPInter mature

microRNAs (2):
mmu-miR-544-5p mmu-miR-882

microRNA set: AC111080.1
